# protein deglycation, methylglyoxal removal

Organism: Drosophila melanogaster
Source: Gene Ontology annotations
Aspect: biological process
Evidence codes: IDA direct assay

The removal of methylglyoxal from a glycated protein, to form lactate and a deglycated protein.

Shown not to apply (1):
- dj-1beta (dj-1beta): involved in, IDA PMID:27903648

Identifier: GO:0036530
Parent terms: is a protein deglycation
